Organism: Homo sapiens
Source: Harmonizome dataset HMDB Metabolites of Enzymes
Set type: metabolite
Association: protein-metabolite associations by manual literature curation
Measurement: association by literature curation

Genes (34):
APOB, APOA5, LIPC, MOGAT2, MOGAT3, PNLIPRP2, LIPE, CPT2, DGAT2, SLC27A1, CETP, PLB1, LIPF, MTTP, MOGAT1, PNPLA4, CPT1B, CES1, P4HB, PNLIP, PNLIPRP1, APOE, APOA4, LPL, LIPG,
CD36, APOA1, CPT1A, PNPLA3, LIPA, CEL, DGAT1, APOC3, MGLL

Gene set: TG(18:2(9Z,12Z)/18:4(6Z,9Z,12Z,15Z)/22:5(4Z,7Z,10Z,13Z,16Z))
Link: http://www.hmdb.ca/metabolites/HMDB52763
